ZNF358 (zinc finger protein 358)
Homo sapiens, ChEA3 tissue library, other lower GI

Content: genes co-expressed with the factor in samples of this tissue

Co-expressed genes (300):
SH3GL1, LRP3, PLD3, B4GALT2, SSBP4, ZNF703, SCAF1, SIGMAR1, C11orf24, TGFB1I1, PRCC, NSMF, BTBD2, AP2A1, SCARF2, MLF2, UBE2M, MXD4, PDLIM7, UBXN6, SF3A2, RARA, EFEMP2, CD99, GRINA,
GIT1, LHPP, ADAMTS7, DLGAP4, AKR7A2, CARM1, PDLIM4, PTPN23, AKT1S1, PTMS, HIC1, SOX12, NELFB, PRKCSH, MAP2K2, DBN1, RAB11B, PALM, SNX8, EIF4EBP1, PRKACA, CDC42EP1, BIN1, MAF1, PLPPR2,
GPC1, TMEM8B, SGTA, LMF2, PDLIM1, TNFSF12, SCYL1, OAF, SORBS3, RCN3, TCF7L1, CD99L2, VEGFB, NUMBL, PCBP4, LOXL1, B4GAT1, PKN1, OXA1L, RAB5C, PPDPF, P3H3, CYB5R3, YIF1A, AHDC1,
SLC25A6, CDIP1, OAZ1, CCDC85B, BAX, OTUD5, USP11, CNTFR, CTDSP1, ADGRL1, ZYX, TOLLIP, TRIR, STARD3, GYPC, CBX6, SLC2A4RG, WIZ, CIZ1, ZNF385A, STRN4, FZD2, DAGLA, DAPK3, NECTIN2,
TADA3, BRAT1, LTBP3, LY6E, RAB34, SART1, TRAF7, MED16, SIX5, GPR153, PCIF1, PCDHGC3, CST3, RTL8C, SEPTIN9, GSK3A, APBB1, FKBP8, AIP, FAAP100, MRPS34, CLIP3, POMGNT2, TCF3, NXN,
ZFTRAF1, CAPZB, FZR1, HDAC5, F10, HACL2, SGSH, CENPB, NT5DC2, ZNF580, GHDC, NCKAP5L, PRDX2, TSPAN9, PACS1, RHOC, BCAR1, PPP1R14A, EEFSEC, DYRK1B, CSK, PACSIN3, PKIG, TSC22D4, IRF2BP1,
TAF6, MBD3, AEBP1, BMP1, FGD1, CIC, PGLS, IKBKG, TUFM, EVA1B, MARVELD1, KLF16, BCORL1, MEIS3, DGCR6L, DNPEP, MXRA8, RNF167, OGFR, GPS1, ERF, AVPI1, RARRES2, TLE5, GTPBP6,
ZNF865, SNX17, RAB3IL1, CD276, CRTC1, CD248, HPS1, RAMP1, EHD2, TAB1, MFAP2, MBOAT7, BCKDK, SYNGR1, MZT2B, STX5, CCDC102A, TEAD3, LGALS3BP, GNAI2, PYCARD, TMEM250, GALK1, NAB2, C11orf68,
EMP3, RTN2, PEX6, PLOD3, GPSM1, RAB24, FBLIM1, ZNF598, TPRA1, MRGPRF, ABCD1, CHPF2, NOTCH3, BAG6, NRXN2, TSPAN4, KDELR1, TSEN34, RFNG, IQSEC2, MEPCE, SEZ6L2, CLIP2, CDKN1C, STMN3,
EBF4, PDK2, PPP6R1, ZC3H3, FAM3A, EIF3F, ZBTB48, TMEM115, VARS1, ZFAND3, UBTD1, ZNF428, RPL29, GPAA1, HSPB1, R3HCC1, FSCN1, CDC42EP2, VKORC1, TMEM119, KCTD17, PSMD3, AGAP3, TMEM259, EGLN2,
EVI5L, UBALD1, ATF4, DGCR2, SLC39A13, FXYD1, MANBAL, KLHDC3, PRKAR1B, NDN, LDOC1, CTDNEP1, MAP1S, TREH, RTN4R, TOP1MT, EMD, SRM, SF3B4, LIMS2, PDE4A, SF3B2, EFNB1, NAT14, PRR14,
ARAF, RNH1, ARF5, RPL18A, SMARCD3, SGF29, HNRNPUL1, HAAO, CCS, NPC2, BOK, BGN, EIF3G, NOP53, SLC35A4, SIDT2, GAS6, PRAF2, RTL8A, MDK, CHERP, FAM234A, FAM89B, NINJ1, USF2
